# CORL279

Organism: Homo sapiens
Source: Harmonizome dataset CCLE Cell Line Gene Mutation Profiles
Set type: cell line
Association: gene-cell line associations by mutation of gene in cell line
Measurement: gene mutation by hybrid capture sequencing

disease: carcinoma, small cell (Cell Line Ontology, CLO_0002589)

Genes (95):
- AXIN1 (axin 1)
- PRKCA (protein kinase C alpha)
- SFPQ (splicing factor proline and glutamine rich)
- TEC (tec protein tyrosine kinase)
- HDAC2 (histone deacetylase 2)
- SEMA5B (semaphorin 5B)
- MCM3AP (minichromosome maintenance complex component 3 associated protein)
- MYH11 (myosin heavy chain 11)
- PGR (progesterone receptor)
- MYO18B (myosin XVIIIB)
- ATIC (5-aminoimidazole-4-carboxamide ribonucleotide formyltransferase/IMP cyclohydrolase)
- FN1 (fibronectin 1)
- VEGFA (vascular endothelial growth factor A)
- FLNA (filamin A)
- CLTCL1 (clathrin heavy chain like 1)
- AKAP12 (A-kinase anchoring protein 12)
- TTN (titin)
- TRIM24 (tripartite motif containing 24)
- HNF1A (HNF1 homeobox A)
- INPP5D (inositol polyphosphate-5-phosphatase D)
- PAX3 (paired box 3)
- SMO (smoothened, frizzled class receptor)
- CEP43 (centrosomal protein 43)
- PDE4DIP (phosphodiesterase 4D interacting protein)
- LRRC7 (leucine rich repeat containing 7)
- BRD2 (bromodomain containing 2)
- UBR5 (ubiquitin protein ligase E3 component n-recognin 5)
- P2RX7 (purinergic receptor P2X 7)
- PTPRC (protein tyrosine phosphatase receptor type C)
- NRAS (NRAS proto-oncogene, GTPase)
- PLK2 (polo like kinase 2)
- MYLK4 (myosin light chain kinase family member 4)
- ARHGEF10 (Rho guanine nucleotide exchange factor 10)
- NR1H2 (nuclear receptor subfamily 1 group H member 2)
- RUNX1T1 (RUNX1 partner transcriptional co-repressor 1)
- KALRN (kalirin RhoGEF kinase)
- CARD9 (caspase recruitment domain family member 9)
- PRKDC (protein kinase, DNA-activated, catalytic subunit)
- SCYL1 (SCY1 like pseudokinase 1)
- FZD1 (frizzled class receptor 1)
- TP63 (tumor protein p63)
- PCM1 (pericentriolar material 1)
- EXT1 (exostosin glycosyltransferase 1)
- MSH3 (mutS homolog 3)
- TP53 (tumor protein p53)
- ITIH6 (inter-alpha-trypsin inhibitor heavy chain family member 6)
- FMN2 (formin 2)
- ITPR2 (inositol 1,4,5-trisphosphate receptor type 2)
- MCM3AP-AS1 (MCM3AP antisense RNA 1)
- NPAP1 (nuclear pore associated protein 1)
- STK31 (serine/threonine kinase 31)
- LRP2 (LDL receptor related protein 2)
- CXCR2 (C-X-C motif chemokine receptor 2)
- EP300 (EP300 lysine acetyltransferase)
- FLI1 (Fli-1 proto-oncogene, ETS transcription factor)
- LRP1B (LDL receptor related protein 1B)
- MGA (MAX dimerization protein MGA)
- TGFB2 (transforming growth factor beta 2)
- AURKC (aurora kinase C)
- MAF (MAF bZIP transcription factor)
- NCAM1 (neural cell adhesion molecule 1)
- MAP3K14 (mitogen-activated protein kinase kinase kinase 14)
- CATSPERB (catsper channel auxiliary subunit beta)
- EPHB1 (EPH receptor B1)
- ILK (integrin linked kinase)
- MAML3 (mastermind like transcriptional coactivator 3)
- MAP3K8 (mitogen-activated protein kinase kinase kinase 8)
- CREB3L2 (cAMP responsive element binding protein 3 like 2)
- EPHA6 (EPH receptor A6)
- TIE1 (tyrosine kinase with immunoglobulin like and EGF like domains 1)
- RECQL4 (RecQ like helicase 4)
- FGFR3 (fibroblast growth factor receptor 3)
- ACACA (acetyl-CoA carboxylase alpha)
- ALPK1 (alpha kinase 1)
- NF2 (NF2, moesin-ezrin-radixin like (MERLIN) tumor suppressor)
- MAP3K1 (mitogen-activated protein kinase kinase kinase 1)
- NPR1 (natriuretic peptide receptor 1)
- EDN1 (endothelin 1)
- FANCI (FA complementation group I)
- ADAM28 (ADAM metallopeptidase domain 28)
- HAPLN1 (hyaluronan and proteoglycan link protein 1)
- TRIO (trio Rho guanine nucleotide exchange factor)
- ADAM17 (ADAM metallopeptidase domain 17)
- GSDME (gasdermin E)
- TRPS1 (transcriptional repressor GATA binding 1)
- GRIA3 (glutamate ionotropic receptor AMPA type subunit 3)
- ERCC3 (ERCC excision repair 3, TFIIH core complex helicase subunit)
- GUCY2C (guanylate cyclase 2C)
- VEGFC (vascular endothelial growth factor C)
- AAK1 (AP2 associated kinase 1)
- KLK7 (kallikrein related peptidase 7)
- TTBK1 (tau tubulin kinase 1)
- PDGFRA (platelet derived growth factor receptor alpha)
- BCL3 (BCL3 transcription coactivator)
- LPP (LIM domain containing preferred translocation partner in lipoma)
